Gene set: hypnozoite
Species: Homo sapiens
Database: Harmonizome dataset TISSUES Text-mining Tissue Protein Expression Evidence Scores
Description: Exoerythrocytic schizozoite of Plasmodium vivax or Plasmodium Ovale in the human liver, characterised by delayed primary development; thought to be responsible for malarial relapse. (BRENDA Tissue and Enzyme Source Ontology, BTO_0003594)
Set type: tissue
Association: protein-tissue associations from automated text-mining of biomedical literature
Measurement: association by text-mining

Genes (11):
- G6PD (glucose-6-phosphate dehydrogenase)
- DOHH (deoxyhypusine hydroxylase)
- MAOA (monoamine oxidase A)
- ARPP21 (cAMP regulated phosphoprotein 21)
- CYCS (cytochrome c, somatic)
- PPIG (peptidylprolyl isomerase G)
- ACKR1 (atypical chemokine receptor 1 (Duffy blood group))
- ALOX5 (arachidonate 5-lipoxygenase)
- CYP2D7 (cytochrome P450 family 2 subfamily D member 7 (gene/pseudogene))
- CYP2D6 (cytochrome P450 family 2 subfamily D member 6 (gene/pseudogene))
- HSPA4 (heat shock protein family A (Hsp70) member 4)
